Structure: intermediate cell layer of ureter
Species: Mus musculus
Database: Alliance of Genome Resources curated wild-type expression
Identifier: EMAPA:28801
Parent terms: part of urothelium of ureter
Aspect: anatomical structure

Genes expressed here (8):
- Cdh1 (cadherin 1): (TS26, immunohistochemistry) PMID:32179912
- Ctnnb1 (catenin beta 1): (TS26, immunohistochemistry) PMID:32179912
- Ezr (ezrin): (TS26, immunohistochemistry) PMID:32179912
- Mki67 (antigen identified by monoclonal antibody Ki 67): (TS26, immunohistochemistry) PMID:32179912
- Shh (sonic hedgehog signaling molecule): (TS23, RNA in situ)
- Trp63 (transformation related protein 63): (TS28, RNA in situ) PMID:35648290; (TS22, immunohistochemistry) PMID:32179912; 5 more
- Upk1b (uroplakin 1B): (TS22, immunohistochemistry) PMID:35648290; (TS26, immunohistochemistry) PMID:32179912; 9 more
- Wnt4 (WNT family member 4): (TS23, RNA in situ)
